Disease: mosaic variegated aneuploidy syndrome 4
Species: Homo sapiens
Database: Rat Genome Database disease ontology annotations
Description: A mosaic variegated aneuploidy syndrome that is characterized by mosaic aneuploidy, patients have microcephaly, mild developmental delay, and mild maculopathy and that has material basis in compound heterozygous mutation in the CENATAC gene on chromosome 11q23.
Identifier: DOID:0060981
Synonyms: MVA4
Parent terms: is a autosomal recessive disease; is a mosaic variegated aneuploidy syndrome
Evidence codes: IAGP association of genotype and phenotype

Genes annotated directly (1):
- CENATAC (centrosomal AT-AC splicing factor): IAGP from ClinVar; IAGP from OMIM; IAGP from ClinVar PMID:25741868
